Set: BIOCARTA_TOB1_PATHWAY
Species: Mus musculus
Database: MSigDB 2026.2.Mm, BioCarta pathways
Description: Role of Tob in T-cell activation. Regulation of T cell activation is a crucial component of balanced functioning of the immune system. If the T cell response is too great and activation of self-responsive cells or unstimulated cells is not suppressed, then autoimmune disorders or tissue injury can result. Unstimulated T cells are maintained in a quiescent state and the activity of self-reactive T cells is maintained in an anergic state in which IL-2 expression is repressed. IL-2 is a cytokine with a key role in the activation and proliferation of T cells. The maintenance of T cells in the anergic or unstimulated state may not involve just an absence of activation, but an active repression of IL-2 expression, T cell proliferation and activation. TGF beta may play a role in suppressing T cell activation. Tob is a factor identified recently that represses T cell activation that is a member of a family of genes with anti-proliferative properties. Tob expression is highest in unstimulated and anergic T cells, and is reduced in activated T cells. Tob interacts with the TGF activated transcription factors SMAD2 and SMAD4, increasing their binding to the IL-2 promoter, and helping to repress IL-2 expression. This role of Tob suggests that interference in Tobs function may lead to autoimmune disease.

Members (19):
Cd247, Cd28, Cd3d, Cd3e, Cd3g, Ifng, Il2, Il2ra, Il4, Smad3, Smad4, Tgfb1, Tgfb2, Tgfb3, Tgfbr1, Tgfbr2, Tgfbr3, Tob1, Tob2
